Organism: Drosophila melanogaster
Source: Gene Ontology annotations
Aspect: cellular component
Evidence codes: IBA biological aspect of ancestor; IDA direct assay; IEA electronic annotation

Genes annotated directly (5):
- Pop4: part of, IEA; IBA
- Pop5: part of, IEA
- RNaseP:RNA: part of, IDA PMID:25569672; IEA
- Rpp14a: part of, IEA
- Rpp14b: part of, IEA

Further genes annotated to more specific terms (8):
mldr, Pop1, Rpp20, Rpp21, Rpp25, Rpp30, rswl, scu

GO term: ribonuclease P complex
A ribonucleoprotein complex that catalyzes cleavage of the leader sequence of precursor tRNAs (pre-tRNAs), generating the mature 5' end of tRNAs.
Identifier: GO:0030677
Synonyms: RNase P complex
Parent terms: is a endoribonuclease complex; is a ribonucleoprotein complex
Child terms with annotated genes: mitochondrial ribonuclease P complex (3); multimeric ribonuclease P complex (9)
